Organism: Homo sapiens
Source: MSigDB 2026.2.Hs, Human Phenotype Ontology

Members (8):
ALG8, JAK2, LRP5, POLG, PRKCSH, SEC63, STAT3, TYMP

Gene set: HP_EARLY_SATIETY
Early satiety. The condition of being unable to eat a full meal because of a feeling of fullness (satiety), or or feeling very full after eating only a small amount of food. [PMID:21369493, PMID:27781342]
Exact source: HP:0033842
